# histone H3K4me/H3K4me2/H3K4me3 demethylase activity

Organism: Xenopus tropicalis
Source: Gene Ontology annotations
Aspect: molecular function
Evidence codes: IBA biological aspect of ancestor; IEA electronic annotation

Catalysis of the removal of a methyl group from a tri, a di or a monomethyl-lysine residue at position 4 of the histone H3 protein. This is a dioxygenase reaction that is dependent on Fe(II) and 2-oxoglutarate.

Genes annotated directly (3):
- kdm5a (lysine demethylase 5A): enables, IEA; IBA
- kdm5b (lysine demethylase 5B): enables, IEA; IBA
- kdm5c (lysine demethylase 5C): enables, IEA; IBA

Genes annotated directly: enables, IEA (6):
- kdma5l (lysine-specific demethylase 5A like)
- LOC101734838 (lysine-specific demethylase 5A)
- LOC116406476 (lysine-specific demethylase 5A-like)
- LOC116406495 (lysine-specific demethylase 5A-like)
- LOC116406978 (lysine-specific demethylase 5A-like)
- LOC116406982 (lysine-specific demethylase 5A-like)

Identifier: GO:0034647
Synonyms: histone demethylase activity (H3-K4-me3 specific); histone demethylase activity (H3-trimethyl-K4 specific); histone H3-tri/di/monomethyl-lysine-4 demethylase activity
Parent terms: is a 2-oxoglutarate-dependent dioxygenase activity; is a histone H3K4 demethylase activity
